Stage 0 Skin Melanoma
Homo sapiens, Enrichr library DisGeNET

Set type: genes associated with a disease
Resource: https://www.disgenet.org

Genes (9):
BRAF CCN2 CCND1 CDKN2A GPC3 IL10 MIR211 NRAS PTEN
